# monoubiquitinated protein deubiquitination

Organism: Bos taurus
Source: Gene Ontology annotations
Aspect: biological process
Evidence codes: IEA electronic annotation; ISS sequence or structural similarity

The removal of the ubiquitin group from a monoubiquitinated protein.

Genes annotated directly (6):
- ATXN3 (ataxin 3): involved in, IEA
- BAP1 (BRCA1 associated deubiquitinase 1): involved in, ISS; IEA
- USP1 (ubiquitin specific peptidase 1): involved in, IEA; ISS
- USP15 (ubiquitin specific peptidase 15): involved in, ISS
- USP16 (ubiquitin specific peptidase 16): involved in, ISS
- USP47 (ubiquitin specific peptidase 47): involved in, IEA

Identifier: GO:0035520
Synonyms: monoubiquitinated protein deubiquitinylation; monoubiquitinated protein deubiquitylation
Parent terms: is a protein deubiquitination
